formylglycine-generating oxidase activity
Drosophila melanogaster, Gene Ontology annotations

Catalysis of the reaction: A [sulfatase]-L-cysteine + O2 + 2 a thiol = a [sulfatase]-3-oxo-L-alanine + hydrogen sulfide + a disulfide + H2O.

Identifier: GO:0120147
Parent terms: is a oxidoreductase activity, acting on a sulfur group of donors, oxygen as acceptor
Aspect: molecular function
Evidence codes: IBA biological aspect of ancestor; ISS sequence or structural similarity

Genes annotated directly (1):
- CG7049 (uncharacterized protein): enables, ISS; IBA
